Organism: Rattus norvegicus
Source: miEAA, miRWalk Pathways mature

microRNAs (3):
- rno-miR-21-5p
- rno-miR-23a-3p
- rno-miR-1-3p

microRNA set: rno04940 Type I diabetes mellitus
